# autosomal dominant keratitis-ichthyosis-deafness syndrome

Organism: Danio rerio
Source: Alliance of Genome Resources disease annotations
Evidence codes: IEA electronic annotation

A syndrome characterized by congenital deafness, keratopachydermia and constrictions of fingers and toes that has material basis in heterozygous mutation in the GJB2 gene on chromosome 13q.

Associated genes (1):
- gjb8 (gap junction protein beta 8): implicated via orthology, IEA based on GJB2 (Hsa), Gjb2 (Mmu)

Identifier: DOID:0060871
Synonyms: AUTOSOMAL DOMINANT KERATITIS-ICHTHYOSIS-HEARING LOSS SYNDROME; autosomal dominant KID syndrome; keratitis, ichthyosis, and deafness (KID) syndrome; KID syndrome
Parent terms: is a autosomal dominant keratitis; is a Keratitis-Ichthyosis-Deafness Syndrome
